# Primordium

Organism: Homo sapiens
Source: Enrichr library Jensen TISSUES
Set type: genes or proteins expressed in a tissue or cell type
Resource: http://tissues.jensenlab.org/

Genes (103):
- FOXO3 (forkhead box O3)
- PRDM1 (PR/SET domain 1)
- AMHR2 (anti-Mullerian hormone receptor type 2)
- SOX2 (SRY-box transcription factor 2)
- CUL7 (cullin 7)
- POC1A (POC1 centriolar protein A)
- CCDC8 (coiled-coil domain containing 8 subunit of 3M complex)
- NANOS2 (nanos C2HC-type zinc finger 2)
- GATA4 (GATA binding protein 4)
- FIGLA (folliculogenesis specific bHLH transcription factor)
- DLX2 (distal-less homeobox 2)
- GDF9 (growth differentiation factor 9)
- HSA-MIR-371A-3P
- DAZ4 (deleted in azoospermia 4)
- KIT (KIT proto-oncogene, receptor tyrosine kinase)
- ATN1 (atrophin 1)
- DAZL (deleted in azoospermia like)
- FOXN1 (forkhead box N1)
- UQCRC1 (ubiquinol-cytochrome c reductase core protein 1)
- WNT1 (Wnt family member 1)
- IGF2R (insulin like growth factor 2 receptor)
- FGF8 (fibroblast growth factor 8)
- PITX2 (paired like homeodomain 2)
- DNMT3L (DNA methyltransferase 3 like)
- SIX1 (SIX homeobox 1)
- BMP8B (bone morphogenetic protein 8b)
- SHH (sonic hedgehog signaling molecule)
- FUT4 (fucosyltransferase 4)
- FGF2 (fibroblast growth factor 2)
- PCNT (pericentrin)
- LARS1 (leucyl-tRNA synthetase 1)
- NOTUM (notum, palmitoleoyl-protein carboxylesterase)
- ZP4 (zona pellucida glycoprotein 4)
- PIWIL2 (piwi like RNA-mediated gene silencing 2)
- NR5A1 (nuclear receptor subfamily 5 group A member 1)
- FSHR (follicle stimulating hormone receptor)
- NANOS1 (nanos C2HC-type zinc finger 1)
- WT1 (WT1 transcription factor)
- GBX2 (gastrulation brain homeobox 2)
- SIX3 (SIX homeobox 3)
- NOTCH1 (notch receptor 1)
- NOG (noggin)
- IRX3 (iroquois homeobox 3)
- EMX2 (empty spiracles homeobox 2)
- PIWIL1 (piwi like RNA-mediated gene silencing 1)
- H1-8 (H1.8 linker histone)
- DPPA3 (developmental pluripotency associated 3)
- ZP1 (zona pellucida glycoprotein 1)
- CXCL12 (C-X-C motif chemokine ligand 12)
- TFAP2C (transcription factor AP-2 gamma)
- POU5F1 (POU class 5 homeobox 1)
- NKX2-5 (NK2 homeobox 5)
- WNT4 (Wnt family member 4)
- LIF (LIF interleukin 6 family cytokine)
- MSX1 (msh homeobox 1)
- FGF10 (fibroblast growth factor 10)
- CTNNB1 (catenin beta 1)
- LBX1 (ladybird homeobox 1)
- SRY (sex determining region Y)
- TGFB1 (transforming growth factor beta 1)
- PIWIL4 (piwi like RNA-mediated gene silencing 4)
- ZP2 (zona pellucida glycoprotein 2)
- PAX6 (paired box 6)
- BOLL (boule RNA binding protein)
- SOHLH2 (spermatogenesis and oogenesis specific basic helix-loop-helix 2)
- AARS1 (alanyl-tRNA synthetase 1)
- SOHLH1 (spermatogenesis and oogenesis specific basic helix-loop-helix 1)
- KITLG (KIT ligand)
- LHX8 (LIM homeobox 8)
- GCM2 (GCM transcription factor 2)
- DMRT1 (doublesex and mab-3 related transcription factor 1)
- BMP15 (bone morphogenetic protein 15)
- PAX2 (paired box 2)
- AMH (anti-Mullerian hormone)
- NANOG (Nanog homeobox)
- DAZ1 (deleted in azoospermia 1)
- RNU4ATAC (RNA, U4atac small nuclear)
- AKT1 (AKT serine/threonine kinase 1)
- DDX4 (DEAD-box helicase 4)
- FOXL2 (forkhead box L2)
- DND1 (DND microRNA-mediated repression inhibitor 1)
- ORC4 (origin recognition complex subunit 4)
- PRDM14 (PR/SET domain 14)
- ZP3 (zona pellucida glycoprotein 3)
- NAT9 (N-acetyltransferase 9)
- IRX6 (iroquois homeobox 6)
- STRA8 (stimulated by retinoic acid 8)
- NANOS3 (nanos C2HC-type zinc finger 3)
- DNMT3B (DNA methyltransferase 3 beta)
- SOX17 (SRY-box transcription factor 17)
- ORC6 (origin recognition complex subunit 6)
- NOBOX (NOBOX oogenesis homeobox)
- LIN28A (lin-28 RNA binding posttranscriptional regulator A)
- CNTLN (centlein)
- PROP1 (PROP paired-like homeobox 1)
- AMER1 (APC membrane recruitment protein 1)
- OBSL1 (obscurin like cytoskeletal adaptor 1)
- GBX1 (gastrulation brain homeobox 1)
- OTX2 (orthodenticle homeobox 2)
- BMP4 (bone morphogenetic protein 4)
- EYA1 (EYA transcriptional coactivator and phosphatase 1)
- SOX9 (SRY-box transcription factor 9)
- LARP7 (La ribonucleoprotein 7, transcriptional regulator)
